Organism: Homo sapiens
Source: Harmonizome
Gene-disease associations curated from genetic association studies

## cardiovascular diseases; dementia; diabetes mellitus; hypercholesterolemia; pancreatitis
disease cluster belonging to disease group cardiovascular (Genetic Association Database)
Genes: APOE

## dna damage; neoplasms, glandular and epithelial; ovarian neoplasms
disease cluster belonging to disease group cancer (Genetic Association Database)
Genes: PON1

## diabetes mellitus; hyperlipidemias; hypertension; retinal vein occlusion; thrombophilia
disease cluster belonging to disease group unknown (Genetic Association Database)
Genes: F2, F5

## vocal cord palsy
disease cluster belonging to disease group other (Genetic Association Database)
Genes: GDAP1

## alveolitis, extrinsic allergic; bird fancier's lung; extrinsic allergic alveolitis
disease cluster belonging to disease group unknown (Genetic Association Database)
Genes: IL10, IL6, TGFB1, TNF

## diabetes mellitus; hypertension; insulin resistance
disease cluster belonging to disease group metabolic (Genetic Association Database)
Genes: IL6, TCF7L2

## hypogonadism; puberty, precocious
disease cluster belonging to disease group metabolic (Genetic Association Database)
Genes: KISS1

## insulin-like growth factor-1; insulin-like growth factor-3
disease cluster belonging to disease group unknown (Genetic Association Database)
Genes: IGF1, IGFBP3

## diabetes mellitus type ii; diabetes mellitus, type 2; lipid metabolism, inborn errors
disease cluster belonging to disease group metabolic (Genetic Association Database)
Genes: LPL

## body weight regulation
disease cluster belonging to disease group metabolic (Genetic Association Database)
Genes: NMB

## deep venous thrombosis
Formation of a blot clot in a deep vein. The clot often blocks blood flow, causing swelling and pain. The deep veins of the leg are most often affected. (Human Phenotype Ontology, HP_0002625)
Genes: AGTR1

## schizophrenia; cocaine dependence
disease cluster belonging to disease group psych (Genetic Association Database)
Genes: CNR1

## lymphatic metastasis; neoplasm metastasis; neoplasms, prostatic; prostatic neoplasms
disease cluster belonging to disease group cancer (Genetic Association Database)
Genes: KLK3

## cleft lip with cleft palate; cleft lip without cleft palate; cleft palate
disease cluster belonging to disease group developmental (Genetic Association Database)
Genes: CLPTM1, NECTIN1, TGFA

## angina pectoris; coronary artery disease; inflammation; myocardial infarction
disease cluster belonging to disease group cardiovascular (Genetic Association Database)
Genes: IFNG, IL10, IL6, TGFB1, TNF

## neoplasms; venous thromboembolism
disease cluster belonging to disease group cancer (Genetic Association Database)
Genes: F5

## nonsyndromic cleft lipor without cleft palate
disease cluster belonging to disease group developmental (Genetic Association Database)
Genes: IRF6

## prostate cancer diabetes, type 2
disease cluster belonging to disease group cancer (Genetic Association Database)
Genes: HNF1B

## peroxisome-biogenesis disorder
A peroxisomal disease that is characterized by the reduction or absence of functional peroxisomes in the cells of an individual that has_material_basis_in autosomal recessive inheritance of a mutation in the peroxisome biogenesis factor (PEX) genes. (Human Disease Ontology, DOID_905)
Genes: PEX26

## coronary artery disease; coronary disease; myocardial infarction
disease cluster belonging to disease group cardiovascular (Genetic Association Database)
Genes: INSIG1, INSIG2

## diabetes complications; diabetes mellitus, type 2; genetic predisposition to disease
disease cluster belonging to disease group unknown (Genetic Association Database)
Genes: ENPP1

## high serum ige concentrations
disease cluster belonging to disease group other (Genetic Association Database)
Genes: HLA-DRB1

## drug-induced liver injury; hepatitis, toxic; tuberculosis
disease cluster belonging to disease group unknown (Genetic Association Database)
Genes: NAT2

## myocardial infarct; heart disease, ischemic
disease cluster belonging to disease group cardiovascular (Genetic Association Database)
Genes: F5, F7, FGB, ITGB3, SERPINE1

## chronic progressive chorea;
disease cluster belonging to disease group unknown (Genetic Association Database)
Genes: HTT

## congenital fibrosis of extraocular muscles type 2
disease cluster belonging to disease group other (Genetic Association Database)
Genes: PHOX2A

## diabetes mellitus, type 1; thyroiditis, autoimmune
disease cluster belonging to disease group immune (Genetic Association Database)
Genes: CTLA4, FOXP3, INS, PTPN22

## personality trait and intelligence
disease cluster belonging to disease group normalvariation (Genetic Association Database)
Genes: BDNF

## carcinoma; colonic neoplasms
disease cluster belonging to disease group cancer (Genetic Association Database)
Genes: DPYD, KRAS, SMAD7, TYMS, UMPS

## oral cavity cancer
A gastrointestinal system cancer that is located_in the oral cavity. (Human Disease Ontology, DOID_8618)
Genes: EGFR, ERBB2


Collection: GAD Gene-Disease Associations
